Organism: Homo sapiens
Source: Harmonizome dataset COSMIC Cell Line Gene CNV Profiles
Set type: cell line
Association: gene-cell line associations by copy number variation of gene across cell lines
Measurement: copy number variation by microarray

Low copy number (20):
EFNA2, MIDN, FAM174C, CIRBP, SCLT1, CBARP, ATP5F1D, CIRBP-AS1, PDCD1, STK11, SBNO2, LOC728323, TMPRSS11E, WWC3, LOC100288814, TBL1X, SHROOM2, GPR143, ZNF737, ZNF826P

Gene set: IGR-37
